Organism: Mus musculus
Source: miEAA, miRTarBase mature

microRNAs (3):
mmu-miR-5125, mmu-miR-1192, mmu-miR-495-3p

microRNA set: Ube4a
